microRNA set: NKIRAS2
Species: Homo sapiens
Database: miEAA, miRTarBase mature

microRNAs (55):
hsa-let-7a-5p hsa-miR-1252-3p hsa-miR-125b-5p hsa-miR-127-5p hsa-miR-1276 hsa-miR-147a hsa-miR-1908-5p hsa-miR-2110 hsa-miR-28-5p hsa-miR-29a-3p hsa-miR-29b-3p hsa-miR-29c-3p hsa-miR-3139 hsa-miR-3646 hsa-miR-365a-3p hsa-miR-365b-3p hsa-miR-4271 hsa-miR-4311 hsa-miR-4434 hsa-miR-4510 hsa-miR-4516 hsa-miR-4635 hsa-miR-4642 hsa-miR-4651 hsa-miR-4659a-3p
hsa-miR-4659b-3p hsa-miR-4711-5p hsa-miR-4725-3p hsa-miR-4786-3p hsa-miR-491-5p hsa-miR-5010-3p hsa-miR-5682 hsa-miR-5703 hsa-miR-583 hsa-miR-608 hsa-miR-6127 hsa-miR-6129 hsa-miR-6130 hsa-miR-6133 hsa-miR-6756-5p hsa-miR-6760-5p hsa-miR-6766-5p hsa-miR-6780b-5p hsa-miR-6818-5p hsa-miR-6867-5p hsa-miR-6871-3p hsa-miR-6873-5p hsa-miR-6875-3p hsa-miR-6878-5p hsa-miR-708-5p
hsa-miR-7112-3p hsa-miR-7843-3p hsa-miR-92a-2-5p hsa-miR-95-5p hsa-miR-96-5p
